growth factor receptor binding
Homo sapiens, Gene Ontology annotations

Binding to a growth factor receptor.

Identifier: GO:0070851
Parent terms: is a signaling receptor binding
Child terms with annotated genes: fibroblast growth factor receptor binding (27); granulocyte macrophage colony-stimulating factor receptor binding (1); granulocyte colony-stimulating factor receptor binding (1); interleukin-2 receptor binding (5); interleukin-3 receptor binding (2); interleukin-4 receptor binding (3); interleukin-5 receptor binding (2); interleukin-6 receptor binding (7); interleukin-7 receptor binding (2); interleukin-9 receptor binding (1); interleukin-10 receptor binding (1); interleukin-11 receptor binding (1); interleukin-12 receptor binding (5); interleukin-1 receptor binding (16); epidermal growth factor receptor binding (35); platelet-derived growth factor receptor binding (14); hepatocyte growth factor receptor binding (2); vascular endothelial growth factor receptor binding (13); glial cell-derived neurotrophic factor receptor binding (4)
Aspect: molecular function
Evidence codes: IEA electronic annotation; IPI physical interaction

Genes annotated directly (6):
- APP (amyloid beta precursor protein): enables, IEA
- FYN (FYN proto-oncogene, Src family tyrosine kinase): enables, IPI with PDGFRB PMID:16479011
- GH1 (growth hormone 1): enables, IPI with GHR PMID:9360546
- NCSTN (nicastrin): enables, IPI with NTRK2 PMID:26094765
- NHERF1 (NHERF family PDZ scaffold protein 1): enables, IPI with PDGFRB PMID:17242191
- PSEN1 (presenilin 1): enables, IPI with NTRK2 PMID:26094765

Further genes annotated to more specific terms (135):
ADAM17, AGR2, AREG, ARF4, ARTN, ATXN2, BTC, CADM4, CBLC, CCDC88A, CD300LF, CDH5, CNOT9, CNTF, CSF2, CSF3, DAB2IP, ECM1, EFEMP1, EGF, EPGN, ERAP1, ERBB4, EREG, ERN1,
ESM1, FER, FGF1, FGF10, FGF16, FGF17, FGF18, FGF19, FGF2, FGF20, FGF21, FGF22, FGF23, FGF3, FGF4, FGF5, FGF6, FGF7, FGF8, FGF9, FLRT1, FLRT2, FLRT3, FRS2, FRS3,
GATA3, GDNF, GLMN, GRAP, GRB2, GREM1, HBEGF, HIP1, IL10, IL11, IL12A, IL12B, IL12RB1, IL1A, IL1B, IL1R1, IL1RN, IL2, IL21, IL23R, IL3, IL36A, IL36B, IL36G, IL36RN,
IL37, IL38, IL4, IL5, IL6, IL6R, IL6ST, IL7, IL9, IRAK4, ITGA5, ITGB3, JAK2, KL, KLB, LINGO1, LYN, MS4A1, MYD88, NPTN, NRTN, NRXN1, PDCL3, PDGFA, PDGFB,
PDGFC, PDGFD, PDGFRA, PDGFRB, PGF, PIBF1, PLSCR1, PSPN, PTPRJ, PYCARD, RNF126, RNF41, SACK1B, SDCBP, SHC1, SLA, SNX1, SNX2, SNX4, SOCS5, SOS1, TGFA, TIMM50, TLR5, TLR9,
TNK2, TOLLIP, TRIP6, TSLP, VAV2, VAV3, VEGFA, VEGFB, VEGFC, VEGFD
